microRNA set: histone H3Y41 kinase activity (GO:0035401)
Species: Mus musculus
Database: miEAA, GO Annotations indirect mature

microRNAs (1):
mmu-miR-375-3p
